# interstrand cross-link repair

Organism: Caenorhabditis elegans
Source: Gene Ontology annotations
Aspect: biological process
Evidence codes: IBA biological aspect of ancestor; IEA electronic annotation; IMP mutant phenotype

Removal of a DNA interstrand crosslink (a covalent attachment of DNA bases on opposite strands of the DNA) and restoration of the DNA. DNA interstrand crosslinks occur when both strands of duplex DNA are covalently tethered together (e.g. by an exogenous or endogenous agent), thus preventing the strand unwinding necessary for essential DNA functions such as transcription and replication.

Genes annotated directly (5):
- mrt-1 (5' exonuclease Apollo): involved in, IBA
- slx-1 (Structure-specific endonuclease subunit SLX1 homolog): involved in, IMP PMID:22927825
- him-18 (SAP domain-containing protein): involved in, IMP PMID:22927825
- fcd-2 (FANCD2): involved in, IBA
- fan-1 (Fanconi-associated nuclease;Fanconi-associated nuclease 1 homolog): involved in, IEA; IBA

Further genes annotated to more specific terms (2):
- xpa-1 (XPA C-terminal domain-containing protein)
- xpf-1 (DNA repair endonuclease XPF)

Identifier: GO:0036297
Synonyms: ICL repair
Parent terms: is a DNA repair
Child terms with annotated genes: nucleotide-excision repair involved in interstrand cross-link repair (2)
